Set: regulation of engulfment of apoptotic cell (GO:1901074)
Species: Caenorhabditis elegans
Database: WormEnrichr library Coexpression Predicted GO Biological Process 2018
Set type: genes predicted for the term from their co-expression with genes already linked to it

Genes (194):
rbc-1 unc-33 zfp-1 lin-59 ten-1 bet-1 pha-4 vab-1 sax-2 syg-2 hecd-1 apb-1 gck-4 atgp-1 ajm-1 pezo-1 vab-3 dep-1 mig-10 cst-1 magi-1 hgap-2 chd-3 ina-1 unc-83
sma-9 sup-37 cdh-4 ceh-20 unc-44 unc-40 ebax-1 jac-1 epc-1 set-16 toca-1 kpc-1 pros-1 hmr-1 cdc-14 pbrm-1 egl-30 lam-1 cnt-2 unc-73 mig-15 mab-20 dgn-1 apl-1 sdc-3
src-1 zag-1 cam-1 let-502 tftc-1 gap-2 rbr-2 mrck-1 spk-1 trr-1 tol-1 pqn-80 ain-2 ncl-1 daf-2 prp-8 lin-17 sma-1 daf-4 hbl-1 nurf-1 fmi-1 lrk-1 sur-2 apa-2
let-526 unc-70 crb-1 lam-2 lrp-2 sdn-1 smp-1 grdn-1 afd-1 pkn-1 kal-1 rpm-1 ddr-1 dsh-1 sel-2 F43B10.1 tln-1 tam-1 cbp-1 ver-3 sor-1 snx-27 wts-1 emb-30 lat-1
hmp-1 sop-2 wnk-1 sec-15 syd-2 zoo-1 oga-1 daf-1 unc-84 tbc-11 ssl-1 lit-1 phka-1 coh-1 dpy-27 slo-1 R09E10.5 plx-1 alg-1 dpy-22 unc-5 ark-1 syg-1 rin-1 cls-3
vav-1 bicd-1 frm-1 sax-7 exc-4 epi-1 mes-3 spc-1 pac-1 pek-1 egl-27 let-418 vps-50 ptp-3 clec-78 vab-10 daf-8 nab-1 spat-3 C17H11.6 plx-2 mbk-2 unc-68 unc-16 Y67D8C.9
frm-2 gei-4 csk-1 snf-1 ogt-1 atg-2 let-363 lrch-1 elks-1 pat-3 ceh-44 hlb-1 jmjd-3.1 egl-19 F14B4.1 mnk-1 hmp-2 madd-2 dnc-1 ldb-1 unc-45 shn-1 fzr-1 ptrn-1 efn-4
daf-19 dys-1 lgl-1 rgl-1 sam-10 unc-26 cdh-3 ced-11 che-3 sax-3 klc-2 dlg-1 let-765 myrf-2 nsy-1 cpt-1 epg-7 mel-11 let-19
